Human adenovirus 11+34 penton protein (gene: L2)
Homo sapiens, Enrichr library Virus-Host PPI P-HIPSTer 2020

Set type: human proteins that interact, or are predicted to interact, with a virus or viral protein
Resource: http://phipster.org/

Genes (17):
- SRC (SRC proto-oncogene, non-receptor tyrosine kinase)
- BRCA1 (BRCA1 DNA repair associated)
- ITGA4 (integrin subunit alpha 4)
- STAT3 (signal transducer and activator of transcription 3)
- ESR1 (estrogen receptor 1)
- YWHAE (tyrosine 3-monooxygenase/tryptophan 5-monooxygenase activation protein epsilon)
- YWHAG (tyrosine 3-monooxygenase/tryptophan 5-monooxygenase activation protein gamma)
- CTNNB1 (catenin beta 1)
- YWHAB (tyrosine 3-monooxygenase/tryptophan 5-monooxygenase activation protein beta)
- YWHAZ (tyrosine 3-monooxygenase/tryptophan 5-monooxygenase activation protein zeta)
- GRB2 (growth factor receptor bound protein 2)
- BAG3 (BAG cochaperone 3)
- STAT1 (signal transducer and activator of transcription 1)
- VHL (von Hippel-Lindau tumor suppressor)
- YWHAQ (tyrosine 3-monooxygenase/tryptophan 5-monooxygenase activation protein theta)
- SFN (stratifin)
- YWHAH (tyrosine 3-monooxygenase/tryptophan 5-monooxygenase activation protein eta)
